NB10
Homo sapiens, Harmonizome dataset COSMIC Cell Line Gene CNV Profiles

Set type: cell line
Association: gene-cell line associations by copy number variation of gene across cell lines
Measurement: copy number variation by microarray

High copy number (4):
- MYCN (MYCN proto-oncogene, bHLH transcription factor)
- MYCNOS (MYCN opposite strand)
- CYRIA (CYFIP related Rac1 interactor A)
- SNORA40 (small nucleolar RNA, H/ACA box 40)

Low copy number (4):
NF1, PEX14, AMY2A, AMY1A
